Organism: Homo sapiens
Source: ChEA3 tissue library, lymphatic
Content: genes co-expressed with the factor in samples of this tissue

Co-expressed genes (300):
MPHOSPH8, PASK, CYTH1, TRAF1, PIANP, FNBP4, RP4-816N1.8, WIPF1, PRPF38B, RINL, ERMN, BICDL1, SFI1, UBAP1L, ZBTB40, LAX1, ZNF548, JMJD7-PLA2G4B, NLRP1, CLEC2D, CXorf38, SAFB2, MSL3, CYLD, BTN3A1,
IRAK4, ERCC5, HPS4, PCNX2, STX16-NPEPL1, ENTPD4, ZC3H12D, TRIM66, EEIG1, SPOCK2, TRMT10B, ZBTB25, INTS6L, SPMIP8, NKTR, PHF11, PPP2R5C, KDM2A, OGT, ZBTB14, PBXIP1, SEPTIN6, CWC25, EMB, VMAC,
MARCHF9, TRAV38-1, RBM6, RABL2B, CREBZF, DDB2, SP140L, GSDMB, ZNF740, FAM78A, HNRNPH1, AHSA2P, NTN5, TRAV20, TMEM116, ZNF101, C8orf44, DEF6, CCDC88C, RASA4CP, STX16, STK17A, GOLGA2P5, BTN3A3, FCHSD1,
ATP6V1G2, LIMD2, HPCAL4, ETS1, CCR4, KHNYN, TIGIT, OFD1, UBE2G2, OR10AH1P, JAK3, PRPF3, EML4, P2RY10, VAMP2, SF3B1, NFKB2, DYNLT2, FOXP3, YTHDC1, EPM2AIP1, NDUFAF7, FCMR, GRIPAP1, DENND1C,
NSUN5P1, KCNAB3, TCAF2, CELF1, IKZF1, CASP8, SUDS3P1, MITD1, ZNF397, ZNF224, MRNIP, ZNF558, C21orf140, TCEANC2, ZNF655, CD5, SLC2A11, MAGEE1, SARAF, PNMA3, RPL19, CHMP7, PNISR, SETDB2, CDK11A,
KLHL36, MLLT6, MED28, GPR155, CENATAC, ATP6V1E2, EPB41, LPIN1, ADTRP, ACIN1, PLEKHG2, RASAL3, RPL11, SF1, RAB11FIP4, RP11-1070B7.2, RP11-311P8.2, WNT10A, DDX55, TRBV29-1, TRAV29DV5, NFATC2IP, ZRSR2, SIRT7, RNF44,
RABL2A, MIA, VHL, TRAV24, JADE2, IKBKB, AKAP17A, GOLGA8B, IL24, SECISBP2, IL7R, RP13-346H10.2, ANO9, SOCS1, GPRASP1, TRIM52, IL10RA, ANKHD1, HNRNPDL, DNHD1, MTRF1, EZH1, ARHGEF1, HSD17B7P2, P2RY8,
POLG2, ARHGAP25, KLHDC4, TRAF3IP3, TRAV36DV7, LINC02210, PTPRC, CCNI2, CBX7, EVL, ZNF671, IKZF3, TNFAIP8, GCNA, CARMIL2, WDR33, PRM3, RASA3, HEMK1, DUSP16, MALT1, MRPS18AP1, EEF1G, TRAV3, ARHGAP30,
WDR73, TRAV35, MTX3, SFSWAP, PRR3, TRIM38, RNF19A, PDCD4, OGA, ERICH1, CTC-523E23.10, RHD, PPM1K, ARF6, ENO2, AC018892.9, SIDT1, SP140, PARVG, ARHGAP45, PPP4R3A, ZNF419, TRIM74, PRKXP1, ANKK1,
NPIPB5, SH2B1, FBXO44, TRANK1, NLGN3, PDE7A, ISG20, MAP3K14, ITK, PIK3IP1, ATG12, TTC14, ZFP62, PPWD1, DRD3, PPP1R3E, ADPGK, GOLGA6L22, HINFP, CNOT6L, LPAR5, ZC3H18, TUBGCP6, SYNRG, PHF12,
DDX27, ANKRD13D, ZCCHC8, CRTC2, ZMAT1, RHOH, NLRC3, ZNF317, CDKN1B, PSME3IP1, RP11-46I8.1, FNBP1, SYTL1, ITPRIPL1, CCDC66, AC006978.6, GIPR, SYS1, TRIM22, CDK11B, TRAV6, GDPD3, ALOX12, MIA-RAB4B, XPC,
RUNX3, CTC-281F24.3, MBP, RNF216, PMS2CL, CXCR4, TRAF5, RP11-797H7.1, SRSF5, CHKB-CPT1B, CD6, TRAV17, RILPL2, EVI2B, SFMBT1, PDE3B, ZNF274, KDM2B, ZNF266, FYRD1, WDR91, RPAIN, BP-2171C21.6, CAPS, MFSD8

Transcription factor: MTERF4 (mitochondrial transcription termination factor 4)
